# positive regulation of protein localization to plasma membrane

Organism: Sus scrofa
Source: Gene Ontology annotations
Aspect: biological process
Evidence codes: IBA biological aspect of ancestor; IEA electronic annotation; ISS sequence or structural similarity

Any process that activates or increases the frequency, rate or extent of protein localization to plasma membrane.

Genes annotated directly (6):
- STAC (SH3 and cysteine rich domain): involved in, IBA; IEA
- STAC3 (SH3 and cysteine rich domain 3): involved in, IBA
- CIB1 (calcium and integrin binding 1): involved in, IBA; IEA
- DSG1 (desmoglein 1): involved in, IEA; ISS
- ITGB1 (integrin subunit beta 1): involved in, IEA; ISS
- RAMP3 (receptor activity modifying protein 3): involved in, IEA; ISS

Genes annotated directly: involved in, IEA (28):
- AKAP5 (A-kinase anchoring protein 5)
- ATP2B4 (ATPase plasma membrane Ca2+ transporting 4)
- CLIP3 (CAP-Gly domain containing linker protein 3)
- EZR (ezrin)
- EPHA2 (EPH receptor A2)
- ZDHHC5 (zinc finger DHHC-type palmitoyltransferase 5)
- RANGRF (RAN guanine nucleotide release factor)
- PRKCI (protein kinase C iota)
- GPER1 (G protein-coupled estrogen receptor 1)
- PKP1 (plakophilin 1)
- STX4 (syntaxin 4)
- PGRMC1 (progesterone receptor membrane component 1)
- SQSTM1 (sequestosome 1)
- ARHGEF16 (Rho guanine nucleotide exchange factor 16)
- ITGA3 (integrin subunit alpha 3)
- WNT3A (Wnt family member 3A)
- WNK3 (WNK lysine deficient protein kinase 3)
- KIF5B (kinesin family member 5B)
- VIL1 (villin 1)
- STAC2 (SH3 and cysteine rich domain 2)
- PLS1 (plastin 1)
- ARF6 (ADP ribosylation factor 6)
- SPTBN1 (spectrin beta, non-erythrocytic 1)
- DPP10 (dipeptidyl peptidase like 10)
- TNF (tumor necrosis factor)
- CNPY4 (canopy FGF signaling regulator 4)
- TREM2 (triggering receptor expressed on myeloid cells 2)
- NKD2 (NKD inhibitor of WNT signaling pathway 2)

Further genes annotated to more specific terms (4):
ACSL3, CLN3, CNST, RACK1

Identifier: GO:1903078
Synonyms: positive regulation of protein localisation in plasma membrane; positive regulation of protein localization in plasma membrane; up regulation of protein localisation in plasma membrane; up regulation of protein localization in plasma membrane; up regulation of protein localization to plasma membrane; up-regulation of protein localisation in plasma membrane
Parent terms: is a regulation of protein localization to plasma membrane; is a positive regulation of protein localization to cell periphery; is a positive regulation of protein localization to membrane
Regulates: positively regulates protein localization to plasma membrane
Child terms with annotated genes: positive regulation of Golgi to plasma membrane protein transport (4); positive regulation of endosome to plasma membrane protein transport (1)
